Organism: Homo sapiens
Source: Rat Genome Database disease ontology annotations
Evidence codes: IAGP association of genotype and phenotype

Genes annotated directly (1):
- IFT57 (intraflagellar transport 57): IAGP from ClinVar; IAGP from OMIM; IAGP from ClinVar PMID:25741868; 1 more

Disease: orofaciodigital syndrome XVIII
An orofaciodigital syndrome that is characterized by short stature, brachymesophalangy, pre- and postaxial polysyndactyly, and stocky femoral necks, as well as oral anomalies and dysmorphic facial features that has material basis in homozygous mutation in the IFT57 gene on chromosome 3q13.
Identifier: DOID:0060961
Synonyms: IFT57-related condition; OFD18; OFDS XVIII; Oral-facial-digital syndrome type 18; Oral-facial-digital syndrome, type XVIII; Oral-facial-digital syndrome with short stature and brachymesophalangy
Parent terms: is a autosomal recessive disease; is a orofaciodigital syndrome
